Gene list: cytoplasmic exosome (RNase complex) (GO:0000177)
Species: Saccharomyces cerevisiae
Database: YeastEnrichr library GO Cellular Component 2018
Set type: genes annotated to a Gene Ontology cellular component

Genes (14):
CSL4 DIS3 DSS1 MTR3 RRP4 RRP40 RRP42 RRP43 RRP45 RRP46 SKI6 SKI7 SSD1 SUV3
